Intestinal Polyposis
Homo sapiens, Harmonizome dataset HuGE Navigator Gene-Phenotype Associations

The presence of multiple polyps in the intestine. (Human Phenotype Ontology, HP_0200008)

Set type: phenotype
Association: gene-phenotype associations by automated GWAS curation
Measurement: genetic association by text-mining

Genes (11):
APC, BMPR1A, EPHB2, MLH1, MSH2, MSH6, MUTYH, PMS2, PTEN, SMAD4, STK11
